Gene set: Bufavirus-3 NS1
Species: Homo sapiens
Database: Enrichr library Virus-Host PPI P-HIPSTer 2020
Set type: human proteins that interact, or are predicted to interact, with a virus or viral protein
Resource: http://phipster.org/

Genes (23):
SFN BRCA1 YWHAG ESR1 APP GRB2 ELAVL1 CDK2 YWHAE CSNK2A1 RB1 FN1 RBL2 YWHAH SUMO2 YWHAZ YWHAB CTNNB1 ATM STAT3 YWHAQ VCP NPM1
